Organism: Homo sapiens
Source: Harmonizome dataset NURSA Protein-Protein Interactions
Set type: interacting protein
Association: protein-protein associations by co-occurrence of proteins in complexes recovered using IP-MS
Measurement: protein complex by immuno-precipitation followed by mass spectrometry

Genes (6):
- SHCBP1 (SHC binding and spindle associated 1)
- MED17 (mediator complex subunit 17)
- MAPRE3 (microtubule associated protein RP/EB family member 3)
- MED24 (mediator complex subunit 24)
- ZSWIM8 (zinc finger SWIM-type containing 8)
- PRG4 (proteoglycan 4)

Gene list: RBM12
RNA binding motif protein 12. This gene encodes a protein that contains several RNA-binding motifs, potential transmembrane domains, and proline-rich regions. This gene and the gene for copine I overlap at map location 20q11.21. Alternative splicing in the 5' UTR results in four transcript variants. All variants encode the same protein. [provided by RefSeq, Nov 2010] (NCBI Entrez Gene Database, 10137)
Link: http://www.ncbi.nlm.nih.gov/gene/10137
